Organism: Rattus norvegicus
Source: Gene Ontology annotations
Aspect: molecular function
Evidence codes: IBA biological aspect of ancestor; ISO sequence orthology

Genes annotated directly (1):
- Asip (agouti signaling protein): enables, IBA; ISO

Further genes annotated to more specific terms (4):
Mrap, Mrap2, Agrp, Pomc

GO term: melanocortin receptor binding
Binding to a melanocortin receptor.
Identifier: GO:0031779
Parent terms: is a neuropeptide receptor binding
Child terms with annotated genes: corticotropin hormone receptor binding (2); type 3 melanocortin receptor binding (4); type 4 melanocortin receptor binding (4); type 5 melanocortin receptor binding (3); type 1 melanocortin receptor binding (5)
